Organism: Arabidopsis thaliana
Source: Gene Ontology annotations
Aspect: biological process
Evidence codes: IBA biological aspect of ancestor

Genes annotated directly: involved in, IBA (4):
- HOS3-1 (GNS1/SUR4 membrane protein family)
- AT3G06470 (GNS1/SUR4 membrane protein family)
- AT1G75000 (GNS1/SUR4 membrane protein family)
- AT3G06460 (GNS1/SUR4 membrane protein family)

GO term: fatty acid elongation, monounsaturated fatty acid
Elongation of a fatty acid chain into which one C-C double bond has been introduced.
Identifier: GO:0034625
Parent terms: is a fatty acid elongation, unsaturated fatty acid
